# intracellularly gated calcium channel activity

Organism: Rattus norvegicus
Source: Gene Ontology annotations
Aspect: molecular function
Evidence codes: IBA biological aspect of ancestor; IEA electronic annotation; IMP mutant phenotype; ISO sequence orthology; ISS sequence or structural similarity

Enables the transmembrane transfer of a calcium ion by a channel that opens when a specific intracellular ligand has been bound by the channel complex or one of its constituent parts.

Genes annotated directly (8):
- Trpm2 (transient receptor potential cation channel, subfamily M, member 2): enables, ISS; ISO
- Ryr2 (ryanodine receptor 2): enables, ISS; IEA; ISO
- Trpv1 (transient receptor potential cation channel, subfamily V, member 1): enables, IMP PMID:17582331
- Ryr3 (ryanodine receptor 3): enables, ISO
- Itpr2 (inositol 1,4,5-trisphosphate receptor, type 2): enables, ISO
- Trpa1 (transient receptor potential cation channel, subfamily A, member 1): enables, ISS; IBA; IEA; ISO
- Itpr3 (inositol 1,4,5-trisphosphate receptor, type 3): enables, ISS; ISO
- Itpr1 (inositol 1,4,5-trisphosphate receptor, type 1): enables, ISS; ISO

Further genes annotated to more specific terms (6):
- Bnip1 (BCL2 interacting protein 1)
- Mcoln1 (mucolipin TRP cation channel 1)
- Mcoln3 (mucolipin TRP cation channel 3)
- Ryr1 (ryanodine receptor 1)
- Tpcn1 (two pore segment channel 1)
- Tpcn2 (two pore segment channel 2)

Identifier: GO:0015278
Synonyms: calcium-release channel activity
Parent terms: is a intracellularly ligand-gated monoatomic ion channel activity; is a ligand-gated calcium channel activity
Child terms with annotated genes: inositol 1,4,5-trisphosphate-gated calcium channel activity (3); calcium-induced calcium release activity (4); NAADP-sensitive calcium-release channel activity (4)
